# bisque4

Organism: Homo sapiens
Source: Enrichr library Enrichr Users Contributed Lists 2020
Set type: gene lists contributed by users
Resource: https://maayanlab.cloud/Enrichr

Genes (550):
CPE, GLYCAM1, CDK12, COX4I2, SLCO1C1, IMPA2, TYROBP, RASL11B, SPIRE1, DDIT4L, GPR156, LMOD1, SMLR1, APOA1, AQP11, CDK11A, GGTLC3, KIF1A, LRRC45, FAM171B, TMEM232, GRAMD4, PTPN18, SLC25A24, INF2,
LARS2, OSMR, SLC15A3, TMEM191B, RPUSD2, CAMK1D, IDS, CAND1, SELPLG, NCBP2, CATSPER3, AK4P3, SLC1A2, KCNN3, SEC31A, POLR2L, SHE, PLEKHF2, PCDH7, FZD8, ITGA8, PLXND1, TIFA, GLDN, SCAF8,
MPHOSPH9, SYNRG, CAPN3, C3AR1, ZMAT3, INPP5D, FKBP6, TGFB1, NR6A1, TIPE2, PLCG2, MAN1A2, MUC1, BIN2, SERPINF2, USP54, ARHGAP42, AK4, GBP7, NCF1B, PDPN, ZBTB33, ABI3, FRRS1, IL15,
AIF1, OSTM1, MIR670, SMPD3, SMAD6, NRARP, RNF125, SNHG7, SETX, RAB3IL1, PPME1, PCDHGB1, PHACTR3, CCDC107, SMIM7, OXA1L, ADCY3, HABP4, SLC9A7, CASKIN2, EFR3B, JPH2, DGKB, CADM2, ACAT2,
PTPRF, UBE2G1, STT3B, CTSO, OAZ1, POLG, ENTPD5, PRRC2C, MYPN, PPP1R15A, BMP7, RFX5, TREM2, PPM1K, NUDT10, LONRF3, SPI1, ZBTB7C, RELT, RBCK1, NUDT13, LHPP, TAF3, ANKRD66, LIN54,
TSHZ3, GRP, TENM2, GSK3B, PTS, PUSL1, PCDH10, NGEF, SLC75A1, BEST1, C1QA, UBXN2B, SLC12A9, UBA52, TRAF5, ZFYVE21, GLRB, UBR4, NUS1, MTMR11, ANKRD6, DAAM2, CLEC18C, KCNQ1OT1, RNF214,
STEAP3, AIMP1, SLC38A11, VWA5B2, PLCH1, MYO10, UTP20, ADHFE1, P2RY13, TPGS2, PELI2, TNFRSF13C, SOS1, PRICKLE3, GHR, MPHOSPH6, ELOVL5, OLFML1, ANGPTL1, IGFBP5, CHST1, ATP6V0A1, TMEM50B, TMEM150A, PATE2,
GUSB, LAD1, BDNF, NAV2, NOL6, ADNP, KLF5, RYK, GNA15, ACAT1, CDK11B, SH2D5, LRRC10B, SATB1, GPRIN2, HPDL, UBQLN4, CAMKK1, CRYM, TMEM63B, GGT1, KLHL6, CSF3R, HEATR6, E2F3,
GRIN2C, SALL1, INO80E, EVC2, WDR45B, TRAPPC11, UPP1, ABCC3, MMRN2, UPRT, MYO18A, PCDH17, GGTLC1, CAGE1, CLEC18B, SUZ12, PLD6, NOL12, COPRS, BAALC, NCAN, PTPN9, ZC3H13, KLC3, CCR5,
TMEM44, CHST11, SMYD3, TRIM9, LAPTM5, TMEM191C, HTR1A, ACTR2, SSTR1, FGD2, PIK3C2A, CRYBB1, MPV17L, ATP9B, DOCK8, RNF180, VPS9D1, TJP3, NUP62CL, MAN2A2, C2CD4B, MARS2, GRIK5, TOX2, AVPR1A,
RPL36, SIGLEC6, PTPRT, NHP2, GGT2P, GUK1, AMIGO1, PDGFC, EEF2, DSP, RNF207, GGACT, CSRNP1, ARHGAP24, PRPF40B, IPO7, LAP3, CDH19, CORO7, GEMIN5, MFSD1, PIEZO1, DYRK2, RABGAP1L, NCBP2L,
ECSCR, NRXN1, ZEB1, MASP1, ABCG4, TLR7, LSS, ZFPL1, HSPA13, P2RY6, NCF1, SEMA4B, VAV3, SLCO4C1, NIM1K, TOX, UBE4B, HMMR, ASB1, ZSCAN25, CD33, DAPK2, TBC1D20, IFNGR1, GGTLC2,
KCNG1, GPR34, LYL1, POU3F4, BMPER, PTP4A2, CD180, HLCS, ELF4, SNHG5, FNDC4, ANKRD11, GPR143, CCDC18, MARK4, CAMSAP2, TAF8, CHMP1B, TMEM215, FAM163A, CRB2, ARL2BP, POU3F1, HSPA12B, TMEM255B,
SCAF1, PRKD1, KBTBD8, CRHBP, PTPN5, MYBBP1A, HLF, PRPF8, SYT11, NUDT11, CDC25B, STARD6, IGFBP2, SLC12A7, SALL3, BCO2, GPR88, ID3, SLC67A1, SST, HYI, CCNI, KALRN, ABCA6, FSBP,
ZPR1, SNHG8, EIF2AK4, TNFRSF21, LY86, ZDHHC4, PARVG, ANKRD13A, RNF10, BICD1, IKBKE, C1GALT1, GAS5, RPAP2, PDYN, MST1R, RAVER2, PAQR5, ATRX, CD84, SLC7A11, GBF1, GPR183, DDX54, ZFAND2A,
EMILIN1, CX3CR1, TENM3, MATK, FXN, KLF7, HS3ST4, TRIM65, FAM120A, RCOR3, FZD2, RRS1, ALDH1L2, ACBD6, ITGAM, USP38, HAVCR2, CSF1R, PDZD8, FAT4, DYNC2H1, ACAA2, ZBTB21, SPEG, SH3BGRL,
TNIP2, SPINT1, CWH43, CSDC2, KCTD16, ALG2, EIF1AD, TRIM71, MGAT5, ARAP3, MTAP, SQSTM1, HK3, TSC1, TMEM144, VCPIP1, BMP15, ASXL2, PPP1R13L, WWP1, VSIG10L, NCF1C, APOC3, TOP1MT, TRIP12,
SUN1, PSMA8, SREBF2, RWDD1, KBTBD11, GBP4, LRRC4B, BCCIP, NUP214, TRPM1, TTYH3, VGF, SLC35E1, EPAS1, C2CD4C, SRR, PVT1, DAGLA, GLIS3, PLSCR3, PALMD, MROH8, KCNK6, FMNL2, MSX1,
NAT1, B3GNT4, GFPT2, CDK13, ZFP62, ARHGDIG, SRRM2, MOSPD3, P2RY2, RMI1, C1QB, TECPR2, PROCR, FCER1G, DPF3, SLC11A1, NCKAP1L, HERC2, PPP2R5B, SVIL, CALR, FZD7, TMEM51, DDA1, CRISPLD1,
NAT2, GPBP1L1, APOE, AGPAT3, RBP1, UCKL1, ZAN, SRRM1, TNFAIP3, LRP8, ROBO4, MTCH1, SOX18, NEIL2, APEX1, GFM1, DNAJC28, PLCD4, TMCC1, ADNP2, CTH, METTL9, SNPH, GCNT4, PNP,
CDKL4, CADM1, PPRC1, ALOX12B, RGS9, PRDM16, BCAN, FBXO45, GGT3P, IKZF1, PRP4K, EPHB3, C1QC, FOXK2, DBT, ID1, ARFGEF2, DAPP1, DMD, SUSD5, TMEM65, PNPT1, CLEC18A, CDH9, EIF5B,
GPC5, SLC20A1, FBRSL1, IPMK, THUMPD3, NCOA4, MYO3B, RPL24, S100A3, IRF5, CEP78, SLC15A2, KCNC2, GTF2F2, SUCLG2, MEG3, MIAT, SLC1A4, ZDHHC9, VKORC1L1, CST3, LSP1, CUL9, IPO5, NIPBL
